Organism: Gallus gallus
Source: Gene Ontology annotations
Aspect: biological process
Evidence codes: IBA biological aspect of ancestor; IEA electronic annotation

Genes annotated directly (3):
- VPS8 (VPS8 subunit of CORVET complex): involved in, IBA; IEA
- TGFBRAP1 (transforming growth factor beta receptor associated protein 1): involved in, IBA; IEA
- VPS41 (VPS41 subunit of HOPS complex): involved in, IEA; IBA

Genes annotated directly: involved in, IEA (4):
- ANKFY1 (ankyrin repeat and FYVE domain containing 1)
- RAB14 (RAB14, member RAS oncogene family)
- RUFY1 (RUN and FYVE domain containing 1)
- VPS4A (vacuolar protein sorting 4 homolog A)

GO term: endosomal vesicle fusion
The homotypic fusion of endocytic vesicles to form or add to an early endosome.
Identifier: GO:0034058
Synonyms: endosome vesicle fusion
Parent terms: is a vesicle fusion
